microRNA set: ADCY3
Species: Homo sapiens
Database: miEAA, NPInter mature

microRNAs (68):
hsa-miR-1183 hsa-miR-1253 hsa-miR-125a-3p hsa-miR-127-3p hsa-miR-1277-3p hsa-miR-1289 hsa-miR-130b-3p hsa-miR-134-5p hsa-miR-136-3p hsa-miR-140-3p hsa-miR-142-3p hsa-miR-149-3p hsa-miR-190a-5p hsa-miR-190b-5p hsa-miR-1972 hsa-miR-205-3p hsa-miR-2115-3p hsa-miR-221-3p hsa-miR-25-3p hsa-miR-26b-3p hsa-miR-3064-3p hsa-miR-30a-3p hsa-miR-30d-3p hsa-miR-30e-3p hsa-miR-3145-3p
hsa-miR-3156-5p hsa-miR-3161 hsa-miR-3180-3p hsa-miR-3190-5p hsa-miR-32-3p hsa-miR-33a-3p hsa-miR-340-3p hsa-miR-342-3p hsa-miR-363-3p hsa-miR-367-3p hsa-miR-370-3p hsa-miR-377-3p hsa-miR-410-3p hsa-miR-4269 hsa-miR-4273 hsa-miR-4280 hsa-miR-4325 hsa-miR-452-3p hsa-miR-488-3p hsa-miR-493-3p hsa-miR-499a-3p hsa-miR-507 hsa-miR-520a-3p hsa-miR-525-3p hsa-miR-539-5p
hsa-miR-548b-3p hsa-miR-548c-3p hsa-miR-548l hsa-miR-548n hsa-miR-557 hsa-miR-574-3p hsa-miR-589-3p hsa-miR-593-3p hsa-miR-600 hsa-miR-605-5p hsa-miR-648 hsa-miR-6504-3p hsa-miR-6893-3p hsa-miR-7-1-3p hsa-miR-7-2-3p hsa-miR-877-3p hsa-miR-92a-1-5p hsa-miR-92b-3p
